Organism: Homo sapiens
Source: Harmonizome dataset GeneSigDB Published Gene Signatures
Set type: PubMedID
Association: gene-PubMedID associations by PubMedID of publication reporting gene signature
Measurement: association by data aggregation

Genes (17):
- ANXA2 (annexin A2)
- C3AR1 (complement C3a receptor 1)
- CAST (calpastatin)
- CYSTM1 (cysteine rich transmembrane module containing 1)
- ELL2 (elongation factor for RNA polymerase II 2)
- GAS2L3 (growth arrest specific 2 like 3)
- H2AC18 (H2A clustered histone 18)
- H2BC8 (H2B clustered histone 8)
- HNRNPLL (heterogeneous nuclear ribonucleoprotein L like)
- HOXB6 (homeobox B6)
- HOXB7 (homeobox B7)
- IRX5 (iroquois homeobox 5)
- PLAUR (plasminogen activator, urokinase receptor)
- RTL8C (retrotransposon Gag like 8C)
- SLC22A15 (solute carrier family 22 member 15)
- SUCLG2 (succinate-CoA ligase GDP-forming subunit beta)
- TUBB6 (tubulin beta 6 class V)

Set: 18378853-Table3b
Study: PMID:18378853
Link: http://genesigdb.org/genesigdb/signaturedetail.jsp?signatureId=18378853-Table3b
